Organism: Drosophila melanogaster
Source: FlyBase phenotype annotations (phenotypic class, or the anatomical structure affected)

Genes whose perturbation gives this phenotype (13):
- Arp3 (Actin-related protein 3): Arp3<schwachling> PMID:25474591
- betaTub85D (beta-Tubulin at 85D): βTub85D<n> PMID:19253394; βTub85D<6> PMID:19253394
- blow (blown fuse): blow<2> PMID:20186342
- Delta (delta): Delta<B2> PMID:14757637
- foi (fear-of-intimacy): foi<C887> PMID:27068109
- fzr (fizzy-related): fzr<ie28> (dorsal closure stage) PMID:29898917
- Hem (HEM-protein): Hem<J4-48> PMID:21098115
- jeb (jelly belly): jeb<weli> PMID:14757637
- mbc (myoblast city): mbc<C1> (embryonic stage) PMID:7635046; mbc<C2> (embryonic stage) PMID:7635046; mbc<S4> (embryonic stage) PMID:7635046; 1 more
- N (Notch): N<55e11> PMID:14757637; N<55e11> PMID:16987509
- siz (schizo): Iqsec<T1032> PMID:20186342
- ttk (tramtrack): ttk<D2-50> PMID:24961800
- Vrp1 (Verprolin 1): Vrp1<D30> PMID:21098115; Vrp1<S1946> PMID:21098115

Phenotype: fusion competent cell
A mononucleate cell of the embryo that is committed to a muscle-specific program of differentiation but not yet fused. It undergoes limited additional proliferation. Many fusion competent cells fuse with a single muscle founder cell, taking on the identity of that founder cell.
Identifier: FBbt:00005085
Synonyms: FCM; fusion-competent myoblast
Parent terms: is a embryonic myoblast
